GO term: acyl-CoA dehydrogenase activity
Species: Candida tropicalis MYA-3404
Database: Gene Ontology annotations
Description: Catalysis of the reaction: a 2,3-saturated acyl-CoA + H+ oxidized [electron-transfer flavoprotein] = a (2E)-enoyl-CoA + reduced [electron-transfer flavoprotein].
Identifier: GO:0003995
Synonyms: acyl CoA dehydrogenase activity; acyl coenzyme A dehydrogenase activity; acyl-CoA reductase activity
Parent terms: is a oxidoreductase activity, acting on the CH-CH group of donors, with a flavin as acceptor
Aspect: molecular function
Evidence codes: IEA electronic annotation

Genes annotated directly: enables, IEA (4):
- CTRG_05958 (uncharacterized protein)
- POX1 (Pox1p)
- POX1-3 (acyl-CoA oxidase)
- PXP2 (Pxp2p)
